MT1M
Homo sapiens, miEAA, NPInter mature

microRNAs (44):
- hsa-miR-103a-2-5p
- hsa-miR-105-3p
- hsa-miR-107
- hsa-miR-1184
- hsa-miR-1253
- hsa-miR-1271-5p
- hsa-miR-1301-3p
- hsa-miR-143-3p
- hsa-miR-16-1-3p
- hsa-miR-17-3p
- hsa-miR-186-3p
- hsa-miR-195-3p
- hsa-miR-214-3p
- hsa-miR-24-2-5p
- hsa-miR-302b-3p
- hsa-miR-302c-3p
- hsa-miR-30c-1-3p
- hsa-miR-30c-2-3p
- hsa-miR-3120-3p
- hsa-miR-3133
- hsa-miR-3143
- hsa-miR-3163
- hsa-miR-3166
- hsa-miR-3192-5p
- hsa-miR-340-3p
- hsa-miR-342-3p
- hsa-miR-34a-3p
- hsa-miR-410-3p
- hsa-miR-4277
- hsa-miR-4284
- hsa-miR-4314
- hsa-miR-507
- hsa-miR-515-3p
- hsa-miR-519e-3p
- hsa-miR-526b-3p
- hsa-miR-545-3p
- hsa-miR-548c-3p
- hsa-miR-597-5p
- hsa-miR-623
- hsa-miR-646
- hsa-miR-668-3p
- hsa-miR-761
- hsa-miR-889-3p
- hsa-miR-96-3p
